Set: SP9
Organism: Homo sapiens
Source: Harmonizome dataset JASPAR Predicted Human Transcription Factor Targets 2025
Set type: transcription factor
Association: target gene-transcription factor associations predicted using known transcription factor binding site motifs
Measurement: association by computational motif search
Link: https://ncbi.nlm.nih.gov/gene/100131390

Genes (2500):
ASMTL, TUBGCP2, ZNF200, TMEM87B, TTLL12, SLC25A6, MIA3, PCBP3, NCAPH2, RAD21L1, TBCD, POLR2J3, LRIG1, PPP3CA, TFDP1, DCHS1, COG1, GTPBP6, KLHL21, LRRC4B, RAB40B, B4GALNT4, CFAP410, RBFA, PAOX,
PTPRN2, KLHL26, SLC75A1, CHD6, RNF212, PANX2, SLC39A13-AS1, FARP2, PRSS33, SHANK1, DPEP2, SHANK3, CMIP, KMT5B, ZNF787, WIZ, TCF3, MED16, JAZF1, PER3, SYNCRIP, LRFN1, TCFL5, CERS1, KCNH2,
H4C15, CTAG1B, MAZ, CACNA1H, USP12, LNX1, LOC102724428, ASPG, MAGEA1, GDF11, ARHGAP39, RORA, USF2, CHKB, PATZ1, CTXN1, CTDSPL, CALY, DUX4, ARL4C, LONP1, IQANK1, FMNL3, RAB3B, RPH3AL,
LRRC3, PDGFA, ZBTB2, KDM5B, H3C7, CHTF8, DERPC, NFATC1, GPR153, CAMSAP1, CDYL2, LY75-CD302, OTUD7A, TXNDC5, TMEM59L, HMGN1, GPRIN1, SYCP2, AXIN2, IFT25, NRXN2, ELF2, ZBTB18, GRID1, TAF5L,
HMGA1, BEX2, TAL1, SAP130, RAPH1, MAP3K9, ISYNA1, TDRP, CDH15, NMT2, PGBD5, MAOA, POU3F1, ZBTB22, RASGRP2, LRRC42, NOTCH1, MAP1LC3B, CHCT1, URB2, ADCY6, BRD1, PITPNM3, SHC2, ANKMY1,
GPR143, SHROOM2, CDKN2A, MTRR, COL6A1, CRLF1, SEC16A, TMEM253, ELFN2, TMSB15C, TLE2, POGZ, PRICKLE1, PAXIP1, HSPG2, CST3, ZBTB12, ATXN2L, PACSIN2, SCYL1, NFYB, LMF2, MAPK3, LOC102724560, FAM171A1,
SLC17A7, RHOXF2, CPNE7, TNIP2, AGPAT3, UBL4A, NXN, FBXL3, KCNQ3, LMBR1, RPUSD1, ADGRL1, PXDN, ADGRB1, BRD4, PRR20E, PRKCA, POFUT2, PPP2R3B, NUCKS1, PLEC, ABL2, DPEP3, CERS6, ANKRD11,
JAG2, PNCK, CSNK2A2, GNAQ, FEM1C, MC5R, OLFM2, CBX2, ZSWIM9, ASAP3, FIGNL2, TMEM271, FLRT1, MEX3D, TXNL4A, RCAN2, UBIAD1, STAU1, RCOR1, FBXL16, ZNF846, UNC13D, ARHGDIA, PRKAR1B, BATF3,
VPS9D1, LARP4B, BMP2K, LGALS12, ANHX, GATD1, HNRNPC, EEFSEC, ZFR2, ANKRD13B, SCO2, ZNF480, SLC9D1, SPG7, CACNB1, NOTCH2NLB, FGFR2, CREBBP, ADCY9, ZNF768, ANKRD44, TGFBRAP1, ZNF367, MAPK8IP2, COPZ2,
PIP4K2B, SHD, LRRC75A, DOP1B, USP22, RHPN2, SCAMP2, ELFN1, PARD6G, WDR81, MEMO1, ETF1, CCNQ, LAMA1, KPNA1, YBX2, CASKIN1, MMP23B, HRH3, DNLZ, ZNF592, B3GAT1, BLACAT1, NOL4L, PXDC1,
GNG4, ASMT, PCBP1, CLASP1, BEGAIN, VIPR2, DENND4A, MMP17, FNBP1, ACVR2B, CSNK1D, ZNF784, SSC5D, DCUN1D2, XPO1, SUN1, SAMD1, KLK6, POTEF, NAB2, HCN2, POTEB3, UNKL, SEL1L3, SUMO2,
DKK3, NBPF10, TMED1, CCDC40, NCKAP1, ATP2B4, KLF16, SP4, UBXN6, KCNJ11, MAP3K1, USP49, C1D, WNT6, VEGFB, TPPP, CBX4, GPC1, ULK4, FBXO36, REV1, ZNF236, KCNJ4, STX1A, NONO,
NR3C2, AHDC1, AKT2, DHX15, PMEPA1, SYNRG, SEMA6B, PGP, TMEM18, RAPGEF1, SLC25A23, MED22, PRKAA2, PLPP3, USP48, DOCK11, BCL11B, TBC1D9B, SPPL3, LMNB2, RGS12, ELL, TSTD1, DOK7, CYTH1,
CEP170B, PHIP, B4GAT1, ADRA1D, ANKRD50, SH3BP4, PLD6, CACNA2D3, SMKR1, MFSD12, CORO1C, PCGF3, SLC6A3, LYNX1, PCYT2, ALKAL2, FBN3, PCSK1N, CFAP20, REEP6, COLEC12, STK39, AK3, ARHGAP35, JAK1,
LCORL, STAU2, CYTH3, SCUBE1, L1CAM, NCOR2, GALNT9, RGS9BP, TMSB15B, KDM1B, TPMT, STRN4, GPR173, ZNF703, SMIM1, NEMP1, IQSEC2, KMT2C, CHD1, EGLN3, DENND1A, USP13, SALL1, RASSF2, WIPF1,
WNT3A, GRB10, FBXL14, GIT1, TMEM255A, PGAM4, MYO18A, PSMD13, SIRT3, NRG3, MYO1E, PRRT4, DHRSX, CDON, COX6B2, SH3D19, DNM1, RASGEF1A, DACT3, LOXL4, CD99L2, TEAD4, HOXC10, AK7, RBFOX2,
DRC4, NOTCH3, HYOU1, KCTD7, POMGNT2, EEPD1, H2AB2, AGRN, AMFR, NKX6-2, CAMK2G, SMCO4, SLC7A1, SULT4A1, SRSF2, LPAR1, ELMO1, STRBP, SMARCA1, TSPY10, SLC25A25, RGS19, OPRL1, GPRIN2, PTBP3,
APEH, TNS3, TEX2, ILRUN, PALM, ASPNAT, AK8, RPL7A, FAM131B, SETD5, KIAA0930, STX2, GLB1L2, SS18L1, POU6F1, TSSK3, ATP2B3, RRP12, FAM9A, PKMYT1, GOLGA8A, GPR155, CCNI, SMIM44, GALNS,
SEMA3G, CLTCL1, DUSP7, SLC38A2, RNF126, BCLAF3, RNASET2, ZNF395, DIPK1C, ELOVL2, KMT2B, CTU2, HCST, SH2D3A, DIRAS1, FADS6, NRAS, GPR161, ABHD12, INPP5A, E2F8, BAIAP2, SSX2IP, TMEM200C, PTPN3,
PALM2AKAP2, HELZ2, KLF15, CHST1, DGKE, PANK4, LRRC27, AIFM3, IGLON5, MEGF6, LYNX1-SLURP2, SHANK2, ZNF667, MCRIP1, DLK2, KRABD3, CHKA, PPP4R1, KCTD11, UBQLN4, TMEM187, PCSK4, ZNF629, SIN3A, LPAR2,
RAVER1, ANKRD36B, KHSRP, PLAG1, ADAM11, SKIDA1, AKT3, RSRC1, KATNAL2, CIMIP3, COX6A2, ZFPM1, MMP15, PITPNA, ZBTB17, C3, BARX1, TLE5, NKX2-4, ANKRD36C, FAM217B, EHMT2, SLC26A1, TSNARE1, R3HDM2,
CKB, RFPL3, SDC3, SLC22A23, BRD3, ARPIN-AP3S2, MAD2L2, MERTK, DPCD, ELAVL3, SCAI, UQCC5, ST20-MTHFS, CLCF1, CYRIA, CD99, C2CD4C, LMNA, ICOSLG, DZIP1L, MCF2L, IGSF3, PPY, YWHAG, SLC4A11,
RNASEH1, CDC42EP5, NSD3, MYL9, PHF21B, RNF166, KCTD9, ZBED1, TNFSF4, PCBD1, ATL2, TONSL, LRRC45, WIPI1, SHISA9, ATP5F1D, CYB561, TIGD5, SHB, RNF208, GINS1, SPDYE10, ATXN1, DDX6, SCAF1,
NPPC, FOXO6, RAMP3, PPP1R13B, TRIM3, RRM2B, UBE2G1, USP35, AP3D1, TUG1, PLEKHA7, SCAF4, CDH2, KPNA4, DAPK3, RPS6KA3, PUSL1, FOXP1, ATP9A, CLPTM1L, SLC9A3, NLRP3, SAMD10, CREB3L4, MIMS2,
RASA4, IQSEC1, RASA4B, ALYREF, TAF9, AK6, ZBTB20, ZIC2, ACTRT3, LAMC1, ONECUT2, MZT2A, SLC6A20, INSM1, NCAPG2, HOMER3, BNC1, GDNF, DNAAF3, RRBP1, TFAP4, MRPL30, DENND1B, PPP1R1A, CPSF7,
SDHAF2, GSE1, CFAP90, NHS, WASF1, MBOAT2, RGS17, REPS1, MAFG, TSEN34, SEMA7A, FOXP4, NRCAM, JPH1, RGS11, BCOR, SORT1, GJA4, MTCL2, GAB2, PRDM10, RUVBL1, INSR, NDUFAB1, PHF13,
PEMT, PRR36, PNMA6E, PSMA7, RAB20, PPP1R1B, ABI1, HBA2, DDN, MYO9A, GNG7, MARCKSL1, NCOA3, FASN, ARF3, TTC28, GLS2, TCF7L2, PPP1R9B, RAB11FIP1, TEX38, COL18A1, POLK, RBFOX3, FHIP1A,
MYZAP, LPCAT4, SMIM10L2B, CHST9, FSTL3, DLGAP3, PNPLA3, TTC7A, MRPL41, TBC1D16, PRKCZ, TLCD3A, FN3KRP, USF3, SEMA5A, CNOT12, LSM14B, PHF2, ANKRD33B, CTNNAL1, GK, ATXN3, SYNE3, NTAQ1, RAP1GDS1,
SDK2, XKR4, UBE2Q1, SLC12A4, MARCHF9, FAM171A2, SLBP, SPTBN1, FAM110C, NIN, AHNAK2, ADAMTS10, RHEB, CAMK1D, CLSTN1, TRPM5, KCNQ1, PYCR2, UNC79, BTBD7, LGI2, PKD1, OTUD4, EPB41L2, MAP3K12,
CD47, FOXJ3, STK32A, PHLDA2, CASTOR1, FAM120A, ATP6V1E2, SEMA4G, ATRX, PCDH1, ELL2, FRRS1L, PSMG2, SPIRE1, TRIM33, PIEZO1, RAD21, CDT1, NIPSNAP1, LARP6, HNRNPL, ADCK2, GNPDA1, FLT4, CDC40,
CYP27C1, TMTC4, DIP2C, ZNF521, TELO2, ZNF337, INHBB, DOCK6, TMEM130, HDHD3, SLC35B2, ARHGAP21, A4GALT, EDF1, LAMA5, MAPK12, SCT, SRCIN1, PIP4P1, KCNQ2, KIF21A, PHF23, ZDHHC9, SACK1H, DBN1,
KLF12, FAM193A, KIF13A, AHCTF1, PRAG1, RBX1, TMEM141, HELZ, FBN1, CUX2, TJP2, ZNF318, DLG5, FUT7, CHRM1, VDR, TMEM52, GGN, MIXL1, DNMT3A, PEAK1, SPRED3, POLR1D, ABLIM2, NAP1L4,
MNT, SLC12A7, NUMBL, GRIN2C, HMGA2, TMUB1, NME3, BRCC3, TMEM120A, SLC17A5, FGF22, PLIN3, MYDGF, MEAF6, MAPKAPK2, SLC7A5, FAM89A, KLF13, DSC3, CXCL12, ZSWIM6, CCDC85C, JAKMIP1, POLR2J, SLAIN1,
PYCR3, CHCHD7, DGKD, ATP5PD, CDK4, GALE, PDZD4, FDXR, GSAP, CEP55, RBM24, CCDC57, DPYSL4, ATOSB, SMG1, PHPT1, PIM2, BRD10, SOCS1, RAP1GAP, MKNK1, MOB3C, MXRA7, TRMT61A, ACTN1,
SLC25A1, ENO3, WNT7B, LAMTOR3, SMIM29, SLC41A2, SRRM4, CACNA1G, GFPT1, MEX3B, NCOA2, ZZZ3, PAQR7, HID1, PNMA6F, RNF157, ZNF557, MBD3L3, EZH2, GAK, SLC66A2, TANC2, DDX19B, AARS1, NAIF1,
ACAN, RCAN1, CELSR3, PABPC1L2B, BID, CTAG2, SP9, MAPK11, CRTAC1, KCNA7, FLII, SOD2, DNAAF8, CDC42BPB, MYO1D, ERFE, FLNA, PIP5K1C, HCFC1, EIF4B, SH3GL1, ENAH, KLHL29, SCMH1, DNMT3B,
PROCA1, ZBTB45, PCDHA4, PURG, WRN, SBNO1, MAFA, IGDCC3, SCARF2, TMEM243, HDGFL3, USP34, QSOX2, TMEM200B, UFSP1, TULP1, KCNH8, LARP1, DICER1, TRIR, IMMP2L, KCNG3, WNK1, AGO2, ZNF652,
CDK2AP1, EZH1, KDELR2, UBTD2, OCA2, ZNF605, CHFR, PPFIA2, CASZ1, HSF1, ARL8A, PITPNM2, HDAC3, LRRC71, HOMER1, ASAP1, ANO8, BNC2, LRRC75B, RNF130, GTPBP3, DNMBP, GRIK3, FBXL15, SAMD4A,
GSG1L, FOXP2, NTRK3, MPC1, LRRC14, YWHAE, MEX3A, NTNG2, ZDHHC11B, COL4A3, AMZ2, BCL7B, MMP28, HACL2, SLC32A1, ABCD1, ABO, COL8A2, ARHGAP32, PDLIM1, HSF4, AEBP1, GPR68, GAL3ST3, CD209,
PLAGL1, PDS5A, EHBP1L1, CADM4, ZHX1, NXPH4, CBLN1, TRPV4, PFKL, MSRB1, COL5A3, PURB, SMAGP, NRBP2, KIAA1958, PARD3, STK32C, KRT1, SVIL, SELENON, WNT10A, WDR1, SVIP, FAM53A, ETNK2,
LONRF1, NTN3, SELENOW, FLOT1, BBLN, GNA11, ANXA11, AKIP1, DENND2B, TCEA3, SNAP91, RAP2B, HNRNPA2B1, FGF3, ID2, RPS6KA5, MORC2, KCTD21, RET, DUSP13B, HIP1, FRMD3, ADD2, TMCC1, DPYSL2,
PNMA2, DGLUCY, LY6H, SLC15A4, ICAM5, DCAF1, KANK2, DBNDD1, ARVCF, ADCY8, CORIN, ARFGAP1, SYT7, CHRM4, LMX1B, CT45A8, BBS9, DSCAM, CNTN4, CHSY1, METTL27, LHX3, IGDCC4, CYBA, HES6,
RBM10, ANKS3, FGF19, TMEM201, MYBPC2, TNNI3, AFAP1L2, XPO6, WNT7A, EPHA6, MECOM, BLTP2, PPP2R1B, ZCCHC24, CHST14, BICDL2, JMJD6, SEMA4D, RIMS2, THRB, MTUS1, TOP2B, ANKRD40, APOLD1, SEC63,
SOAT2, C1QTNF6, MTA3, SCN3B, INO80, TMEM256, GNA13, TSPAN7, FZD5, TMEM41B, CD63, BTBD2, ANKS6, NUDT3, DIPK1B, RBM15, ABCA2, PLIN4, RAI2, REEP5, KAT2A, GBX1, CFAP45, RPL15, PTGER1,
YIF1A, TNFRSF25, KRI1, RELL2, PSME4, AXIN1, FAM181B, NAPB, SYNE1, SLITRK4, UBR5, HCN1, EPHB2, GRIN2B, HBA1, PKN2, NUP210, HOXA4, UNC13A, TOR1A, DRAP1, ZMYND19, RBBP7, ANKRD29, PRDM12,
ARHGAP12, PUDP, DAND5, ZNF385A, EEF1A2, NCALD, PLXNB1, SYT15, TOX3, GUCY1A2, IFFO2, NCOA6, PKP3, DOK4, SLIT3, NPIPA8, B4GALNT1, CRLF3, LRRC3C, RECQL4, SYNDIG1L, FXYD7, RABEP1, AVPR2, EMD,
CACNA1S, LRFN2, LRCH2, INO80D, HOXC8, GAREM1, KCNMA1, SIK3, CNKSR3, CASKIN2, SRMS, KCNK13, NKX2-1, NTSR2, CACFD1, HMGCL, NUMA1, SLC4A7, UBE2QL1, TSEN54, SYT13, PHKA2, GPR157, DIDO1, STK24,
RELN, PLCD1, FKBP8, PLA2R1, TCERG1L, HSPBP1, ALS2CL, MRPL38, ZNF524, NRTN, CPLX1, FYTTD1, SIVA1, NANOS1, CNIH2, CELSR1, NEDD8, NEDD8-MDP1, GMPR2, PSMG1, CHML, COPG2, FBXO3, HSPA1A, ATP2B1,
SP3, SLC35D3, E2F2, PPP1R35, GJA3, ENTPD2, SHISA6, POTEI, FBXW7, KANK3, VAV2, HES4, POLR3H, GTF2IRD2B, BRF1, COL11A2, CACNG6, UNCX, TAOK3, CPT1B, SLC6A4, SPTSSA, AKAP8, CNOT6L, TMEM175,
BEND3, TMCC3, STX5, SEPTIN6, RRAGD, ROGDI, BACH2, SYNGAP1, CAMKV, URGCP-MRPS24, SMURF2, COPRS, ADAM33, FOXD2, TAGLN2, CNN3, DHRS12, MIER2, H2BC4, TCN2, PES1, UPF2, SDC4, CENPT, EMILIN3,
ARHGEF16, PRKRA, PJVK, TPPP3, AP1S3, C1QTNF12, SLFN11, S1PR2, RP9, ISY1-RAB43, OLFM1, UBE2N, RAB35, PXMP2, MAGEA3, TCEA2, RAD17, FKRP, SCRT1, MED13, RIMS3, ZFTRAF1, FAM219A, SNED1, FAR2,
PPDPF, STAC2, C1QTNF8, BRME1, HAUS7, MAOB, PAWR, TFEB, HOXB9, CYB5R3, IGF1R, PPP1R12C, KBTBD11, STN1, DGCR6L, ZNF148, SBK2, CEP95, IGSF9B, KLHL2, COMMD3-BMI1, ACYP2, ADRA2C, RHBDF1, CTDSP2,
SFMBT2, SNAI1, BOP1, CDC42EP4, MCOLN3, KANSL1, MSANTD3-TMEFF1, DHRS13, MPP3, C1QL4, WDR59, EGR3, PBX3, GLIS1, USP6NL, CTTNBP2, AHI1, CBX6, CASK, LRRC4, FOXO3, ADAMTSL5, RAB6B, SEZ6L, ABHD11,
HS3ST6, NALCN, NUP153, DLL3, AJAP1, FBRSL1, TCF15, MYO10, TRIM11, ARFGEF2, CSRNP1, COL4A4, INTS3, ANKS1B, IRX4, MSL1, PPP2R5A, TMEM215, PPAN-P2RY11, MADCAM1, NRIP1, TMBIM6, CASTOR2, LGR4, ZCCHC14,
UBTF, SMAD2, GABBR2, APCDD1, DCAF5, MXD4, ADGRG6, RRAGC, KRT19, SPATA31A6, PEBP4, UBALD1, TRIB1, HNRNPD, RNPC3, TUBGCP3, PDLIM7, TCF7, HACD1, CEP72, ATG4B, THAP4, LMF1, LRATD2, SOX8,
OGFOD3, ZBED4, P4HA3, SMAD7, STMN1, SFMBT1, SEC22C, HMGB2, ECHS1, NTF4, TMIE, EP400, YES1, OSBPL1A, ASPH, PTCHD1, LRTOMT, LRRC51, B3GNT9, CASP3, GFOD1, RALY, AP4M1, SORCS3, ARRB1,
MSL3, MICALL2, GNG13, ERRFI1, NT5C3A, NLGN2, TXN2, DVL1, GPSM1, BCL6B, SCX, SLC22A15, SLC44A2, PLPPR3, ZNF274, RBPMS2, MTCH1, CDKN2D, SQLE, COMMD7, RBMY1D, AQP5, KRTAP5-1, LYSMD4, THNSL2,
ADSS2, ADA, TEC, SERINC5, TSPAN14, ZNF808, PLXND1, KLHDC3, CBL, NTAN1, ZC3H7A, PPP1R14B, RFPL2, SDC1, VKORC1L1, SH2D5, MAP3K2, MANEAL, IFT46, UXS1, SH3BP2, KNDC1, BHLHA15, LAPTM4A, SMAD9,
QTMAN, LKAAEAR1, SUSD3, AGPAT4, HNRNPU, PRKAA1, NOVA2, ABCC4, CLIP2, EEF1AKMT2, ARGLU1, GALK1, TARBP1, ARMCX2, NKAIN4, RIPK4, MRC2, POLR2E, MEGF8, KCNIP2, CDC42BPG, EPHA2, PPIP5K1, BRSK2, SGCB,
FAM168A, SSBP2, CHTF18, TENT5A, SYT5, CDK13, FTL, LRRN2, SH3KBP1, RAP1GAP2, ZDHHC20, CACNA2D2, GADD45B, LIMD2, TANGO2, TOX2, SHE, ATXN7L3, DIPK2A, ZFYVE1, RTL10, WRNIP1, FANCB, MOSPD2, LYPD2,
PHF10, AGPAT2, CENPV, PYGM, PATJ, B3GAT3, POLE, RCC2, LMCD1, MAP3K14, ABCB10, DGCR2, ZNF746, HMX3, EPB41L4B, PTGIR, ZNF692, HECTD4, WDR27, LTBP3, RMI1, OPRK1, PPP2R2A, KCNK17, RARG,
APP, RAB8A, ARMCX6, SUSD6, INSYN1, POLR1A, ST6GAL2, RASGEF1C, PPP1R3F, PDE4C, CEP104, RAB11FIP4, RAX2, GMPPA, PLXNB2, TPTEP2-CSNK1E, CDC25B, CENPB, TEX54, XKR6, PTGIS, ICMT, H3C13, ELAVL1, RGCC,
STX6, MYLK3, FN1, ITGA5, SLC2A13, ATOX1, COL1A1, PITPNM1, CIAO3, P3H4, TADA1, BPTF, TBC1D2B, SH2D7, CDIP1, CCDC102A, DERL2, CHST8, IRX1, ITPK1, AGTPBP1, VDAC1, ANP32E, RAPGEF5, SLC25A22,
REL, C1QL1, GRIPAP1, TKT, TRERF1, CWC25, COL11A1, CELF5, KCNK5, SLC29A2, RIMKLA, CDH17, PPM1F, ACE, MAG, HAGH, LAMTOR2, COPB1, ACOT12, FAHD1, PROC, PEAR1, MBOAT7, NHSL3, LRRC23,
MBD4, GFRA3, TCEAL6, RGS7, ATP4A, FSTL1, CLIP1, DNAH2, IRX3, TLN1, TNFRSF1A, ADAMTS17, SORCS2, PTGER4, MAP2K2, KRT9, SGCE, SF3A2, ITGB1BP1, KPNA3, RNF103-CHMP3, ISM1, TMEM237, ERAP1, RC3H1,
SLC25A37, CPSF3, EMC3, ELOC, TTC9C, HNRNPUL2, HTR7, GPR3, SOX1, ELOVL7, AP1S2, BAZ1A, MED13L, TSPAN5, GAB3, MPST, NDUFA10, DHDDS, DCXR, NBPF1, PRSS56, RAB11FIP3, SIX5, ARHGEF11, AUTS2,
TLE4, ECE1, GGACT, KRTAP10-11, MKI67, HYCC1, SGTB, POU3F3, LRP12, FAM20C, NDUFAF6, HHIP, ACD, ANKRD63, GREB1L, CHAMP1, SETD1B, SPATA2L, LOC390937, RHOBTB1, HEXD, PHYKPL, SH3PXD2B, PUS1, STON2,
BAG1, TBC1D10A, DHX9, UGDH, METRNL, COBL, IRS2, KIAA0040, SERTAD3, DDAH2, CIZ1, HOOK1, PGRMC2, LRPAP1, CARD10, TACC3, TXNDC11, SPNS2, TIPE1, SMARCD2, DTNB, ANKRD28, CHN1, IFT81, CCDC88C,
B3GALNT2, TMTC1, EPOR, FOXD3, LPIN2, SESN1, CEP57L1, MTMR12, TLCD2, FBXL8, SPIN2B, ACVR1C, MYL6, HAND2, EVA1B, BCL7C, TRPC4AP, ZMIZ2, SOX15, SNTG2, MEIS3, ACER3, TEAD1, RRAD, MELTF,
IRF6, TIGD2, FAM13A, ZFP36L1, SOBP, HNRNPR, PYGB, GRIFIN, KREMEN2, ZYX, FOSL1, TBX18, RPRML, ELF4, PTCH1, TENT4A, USP54, NCAPD3, KIF21B, RNF24, DYNC1LI2, ACOT7, GDPD5, DENND2C, HEYL,
NDE1, MARF1, ACAA1, CITED2, AGO4, GRIP2, SDK1, IL11, PRKX, THAP12, UBE2M, EXPH5, ZFAT, MAP6D1, CRAMP1, PHLDB3, PTPRN, HBEGF, RNF216, RHOG, RLBP1, PIEZO2, IRS1, WEE1, KAT2B,
RING1, IRF2BP1, ELOVL6, MDGA1, ANPEP, ZFP92, DDTL, WHRN, XRCC2, TCEAL8, RUFY2, GNB1L, BICD2, LHX4, STARD13, TIMP2, MYCBPAP, PRELID3A, FGF18, SYT6, SNRPD3, GUCD1, WEE2, DENND11, COA8,
LRP8, ASTL, HNRNPA0, LHX9, ADGRB3, B4GALT6, IVNS1ABP, KCNC4, DFFB, KLF10, SLC7A10, BSDC1, GRB2, SHTN1, GSC2, UBE3A, WASHC1, ANKRD60, TLCD4-RWDD3, FOXC1, KMT2A, FST, USP46, TMEM158, KCNC2,
U2AF1, DRC3, IGF2BP2, SLC43A2, NHSL1, DYRK1B, CAPRIN1, SPRED1, HS6ST1, DEXI, EML2, EPS15L1, COL5A1, SLC41A1, SCAMP5, RCC1L, LRRFIP1, XYLT1, PIGP, IBA57, EPB42, C2CD2, PDF, MEF2A, MIS12,
HRNR, KCNE3, MKRN1, NACAD, XKR7, TEX22, GLRX2, POLGARF, SEL1L2, SLC45A3, CCNK, GAD2, HIPK2, PRXL2B, EIF5A2, KCNA3, ICA1, AATF, HSF5, FBXO17, PARP1, MYCBP2, RHOD, PLCB3, FKBP10,
CSK, DCUN1D3, ERI2, BOLA3, HARBI1, KCND3, ZNF511, ENTREP2, LENG9, RFLNA, MTHFD1L, MYO5B, ABRAXAS2, PNMA5, SYTL2, AANAT, BRAT1, FAM53B, IRX2, MDM2, NBPF14, TGIF2-RAB5IF, FAM168B, RMND5A, SHISA2,
S100A10, MMACHC, TPTE, IGFBP4, IRF2BP2, CEP57, PLXNA2, GPANK1, TMEM54, SEZ6, PRND, HTR1D, SOX21, NFIX, UBE2S, ATF6B, TAF10, CHST15, CTSZ, PTPRG, EML5, HOXA10, HOXA10-HOXA9, LMAN2L, PDIA3,
LIN54, ALDH18A1, SKA2, NAA10, PEG10, ZNF598, NPW, RIPOR3, GDF7, PDXK, DVL2, DMTN, H2AZ1, EPB41L3, EFNA1, NNMT, LDB2, BMPR2, TTC7B, TRIM46, TMEM70, SAR1A, FAM81A, INTS12, GAPDH,
ACKR2, HIGD1A, MCM7, SYCE1, LNX2, ADIPOR1, TUBA1B, FAXC, LHCGR, IL15RA, CCZ1B, FRS2, STARD7, MMP24, RNF145, TRAM1, ZNF827, ANO9, DAZ3, WDR43, SHISAL2A, CABLES2, DTX1, KIAA2013, VAMP2,
PHF21A, FANCE, PANK1, ID4, MTDH, EVI5L, RTP3, HIVEP3, XYLT2, HSD17B14, EP300, MBD5, OTUD5, ANAPC4, GCNA, CATSPERQ, ADGRE3, STK10, CEP43, H6PD, BAIAP3, PTDSS2, HP1BP3, NPTX1, SHISA7,
FBP1, POC1A, ACSL1, QRICH1, CBX7, USP36, CELF3, AFAP1, FGD5, NCAM2, SLC1A4, PIK3R1, WTIP, ZNF438, TLR5, TSPAN9, KCNH6, NFKBIE, ZFP36, FAM47E-STBD1, DUSP4, ULK1, GMFG, SCML1, FAM241A,
CARM1, XPNPEP1, IDI1, ORC4, PPP1R3G, RICTOR, LYPLA1, RELL1, PBX4, UNG, FNDC4, TRAM2, CMTM7, IARS2, NINJ1, TOLLIP, MYH9, GOLT1A, ELOB, VAPB, ASL, ATG12, NPM3, FNDC10, ENO1,
EVL, TCAF2, UCKL1, MNX1, NCKAP5L, NSMF, MPRIP, PTTG1IP, CDX1, RAB22A, PRIMA1, TREX2, USP9X, VCP, COPS7B, CYP51A1, IRF2, JUND, TMEM240, SPTAN1, GID4, VPS26C, FGF21, PRICKLE2, SLC7A4,
NHLH1, ACSF2, FAM78A, HSD17B4, CSNK1G1, MINDY4, OVOL2, KIAA0753, TXNDC17, LRIG3, KIF27, MRPS24, TMED7-TICAM2, HCN3, SNRPD2, MARCHF6, PMF1-BGLAP, FBXO32, VANGL2, ARC, PITX1, GFI1, SLC44A4, DCP1B, EBF4,
CCND3, ALDH7A1, GPBP1, GLDC, NFKBIA, NPTX2, PRSS51, PLEKHA2, MSANTD2, APOO, CD24, PDLIM3, CORO2A, EPPK1, HMX2, CLDND1, MACROH2A1, EIF6, ALAD, LHX1, GGCX, SLC24A3, CDC42BPA, ACVR2A, ZNF445,
PDIA4, TMEM41A, ADCY7, KCNA1, ATXN10, SYNGR1, SYP, SURF1, SURF2, SMIM17, EEA1, RPL22, AFDN, ZNF146, VPS54, BTC, MAGEA4, DENND6B, KLRG2, MAP3K5, NPIPA2, ZSCAN18, GRIN3B, EDIL3, ALX4,
GLI2, ZNF783, PELI1, COL7A1, AMDHD2, TCF20, DNMT1, PHLDA3, SOCS6, LINGO1, PPA1, TMPRSS9, RGS10, SUMO1, CIPC, PUM1, ZBTB7B, FAM246A, MYOG, HPS1, PTPRT, NPAS3, CDK6, CUEDC1, GSK3B,
EPN1, VPS26B, ALOX15B, KCNG1, ERO1A, MEF2D, SLC4A1, PRR5, KCNH3, HIC1, CISD3, SSH1, APBA1, SRSF4, MAP3K15, GJD3, KCNC3, EDN3, UNC5A, TMEM184A, VEZF1, PRPF8, STAT2, PDE9A, UBQLN1,
RGL2, MAP3K10, ADAMTS16, ZNF860, TSPAN2, HDAC10, GVQW3, EMX1, THOC7, BMP7, NAA38, TMEM238, CCDC158, PKDCC, PSMB10, FCHSD2, FLOT2, QKI, YDJC, SRGAP2, RNF19B, TP73, USP39, MROH6, AP2A1,
RSPO3, SOX18, APBB1, GPNMB, SFXN4, COMTD1, ZMAT1, TOM1L2, ULBP3, CCDC166, DLGAP4, FKBP1A, CLINT1, SORD, ZNF496, SLC6A12, ZBTB9, UBE2O, TNRC18, ANK1, FAM9C, CCDC88A, ZSCAN29, ADCY2, TMEM88,
XRCC3, ZFYVE21, ATP6V1A, FBXW4, NMUR1, MSI1, HECTD3, SLC30A4, CT45A10, CACNG8, TNFRSF14, TTC9, PRPF38B, LAMA4, KMT2D, TSHZ3, SERF2, SLC1A2, FOXD1, NOL4, IGFBP7, FBXL13, TIE1, ESRP1, POLR2J2,
SP7, CRLF2, USP42, LRRC37B, TPSG1, SIX4, MLXIPL, KLF3, INPP4B, ARHGDIG, ARHGEF40, HSPE1, FLCN, RAB29, ASAP2, CHI3L1, PRG2, NPAS2, NCBP3, DUSP16, CLASP2, VSTM2L, BIN1, RTN4RL2, DENND4B,
ABR, SNAPC4, CDV3, ANKRD34B, MORC4, CSNK1G2, SNAP29, GAMT, PIP4K2A, EPX, HNRNPF, CPAMD8, FOXJ1, MAPK9, NID1, FGR, L3MBTL4, PPIL6, TUBA4B, CLOCK, CHLSN, BRD7, POLR1B, CD58, ANXA6,
NCKIPSD, CADM1, TRABD2A, MZF1, SLC5A7, NETO2, UROD, FXYD6-FXYD2, GNPTG, EIF4E1B, KLK1, SPATA32, ZGPAT, NBPF20, TPGS2, PWWP2A, SMARCC2, FOS, TUBB4B, ASXL1, CDKL5, ADAP1, ULK3, ARID3B, DUSP9,
SMURF1, NDUFAF5, DAZ1, ASIC1, THBS3, ENTPD4, SPG21, PPP4R3A, NRF1, LAD1, GNPNAT1, DOCK10, MAP7D2, NALF1, FBLL1, SETD2, LLGL1, PSIP1, CPEB2, OSTM1, CADPS2, REEP1, PRR5-ARHGAP8, LAGE3, MAP4,
GPR78, GUSB, PTGR1, SLC39A3, LCNL1, UNC119B, PPP1R14A, USP28, MRGPRX3, ZNF333, HOOK3, LZTS3, EBNA1BP2, RFNG, ADAMTS7, PPM1J, CAVIN1, PAXX, ETV2, RNASE10, IFI27L2, LRRC41, IRF4, PRODH, TSHZ2,
EFNA2, OTUD1, NFRKB, PRKCE, SLAIN2, WNT9A, SLC7A2, CXCR3, NKAIN2, WDR37, TMEM205, PPP1R2, MTNR1A, DESI2, PRDM8, CEND1, ARHGAP17, ASB1, CARD19, PTPRS, CLUL1, EDA2R, GXYLT1, FAM241B, DTNBP1,
YPEL1, CACNG5, NPAS4, BEAN1, ZNF260, TMC4, ANTXR1, RELB, BCL10, STK40, CASP6, PDZD2, PARP3, SLC52A2, KLHL5, FASTK, RPRD1A, ERCC8, NDUFAF2, FGD1, CPNE2, LAP3, EGFLAM, SPTBN4, MCOLN2,
KRT81, TP53BP2, MED19, FBXO31, ARCN1, ANKRD16, CAPZB, PTF1A, UXT, DNAAF9, LBHD2, FOXL2, IGF2BP1, METRN, EIF3J, EIF4E, RORB, MRPL34, SAMD11, SHISA5, CCDC8, HLX, ASIC4, NABP2, DOT1L,
GLTP, PGGHG, TRIM36, SPI1, ADCYAP1R1, TAF8, FUOM, SLC2A8, CCER2, TAMALIN, CREG1, FRMPD3, CA2, MPPED2, GABARAPL2, SIRT5, FAM169A, CDKN1C, ARFGEF1, NUDT7, VAMP1, CLDN7, ADGRB2, ZC3HAV1L, CDC34
